microRNA set: GSTA4
Species: Homo sapiens
Database: miEAA, miRTarBase mature

microRNAs (1):
- hsa-miR-185-5p
